microRNA set: NONMMUG039741
Species: Mus musculus
Database: miEAA, NPInter mature

microRNAs (1):
- mmu-miR-296-5p
